# ATP binding cassette subfamily D (ABCD)

Organism: Homo sapiens
Source: HGNC gene groups

References: PMID:8894702.

Members (4):
ABCD4, ABCD1, ABCD3, ABCD2

Identifier: HGNC group 808
Parent terms: subgroup of ATP binding cassette transporters (ABC)
